Gene set: PE(18:3(9Z,12Z,15Z)/20:1(11Z))
Species: Homo sapiens
Database: Harmonizome dataset HMDB Metabolites of Enzymes
Link: http://www.hmdb.ca/metabolites/HMDB09164
Set type: metabolite
Association: protein-metabolite associations by manual literature curation
Measurement: association by literature curation

Genes (42):
- ABHD4 (abhydrolase domain containing 4, N-acyl phospholipase B)
- ATP10A (ATPase phospholipid transporting 10A (putative))
- ATP10B (ATPase phospholipid transporting 10B (putative))
- ATP10D (ATPase phospholipid transporting 10D (putative))
- ATP11A (ATPase phospholipid transporting 11A)
- ATP11B (ATPase phospholipid transporting 11B (putative))
- ATP11C (ATPase phospholipid transporting 11C (ATP11C blood group))
- ATP8A1 (ATPase phospholipid transporting 8A1)
- ATP8A2 (ATPase phospholipid transporting 8A2)
- ATP8B1 (ATPase phospholipid transporting 8B1)
- ATP8B2 (ATPase phospholipid transporting 8B2)
- ATP8B3 (ATPase phospholipid transporting 8B3)
- ATP8B4 (ATPase phospholipid transporting 8B4 (putative))
- ATP9A (ATPase phospholipid transporting 9A)
- CEPT1 (choline/ethanolamine phosphotransferase 1)
- NAPEPLD (N-acyl phosphatidylethanolamine phospholipase D)
- PEBP1 (phosphatidylethanolamine binding protein 1)
- PEBP4 (phosphatidylethanolamine binding protein 4)
- PEMT (phosphatidylethanolamine N-methyltransferase)
- PISD (phosphatidylserine decarboxylase)
- PLA2G10 (phospholipase A2 group X)
- PLA2G12B (phospholipase A2 group XIIB)
- PLA2G1B (phospholipase A2 group IB)
- PLA2G2D (phospholipase A2 group IID)
- PLA2G2E (phospholipase A2 group IIE)
- PLA2G2F (phospholipase A2 group IIF)
- PLA2G3 (phospholipase A2 group III)
- PLA2G4A (phospholipase A2 group IVA)
- PLA2G4B (phospholipase A2 group IVB)
- PLA2G5 (phospholipase A2 group V)
- PLA2G6 (phospholipase A2 group VI)
- PLD1 (phospholipase D1)
- PLD2 (phospholipase D2)
- PLD3 (phospholipase D family member 3)
- PLD4 (phospholipase D family member 4)
- PLSCR1 (phospholipid scramblase 1)
- PLSCR2 (phospholipid scramblase 2)
- PLSCR3 (phospholipid scramblase 3)
- PLSCR4 (phospholipid scramblase 4)
- PLSCR5 (phospholipid scramblase family member 5)
- PLTP (phospholipid transfer protein)
- SELENOI (selenoprotein I)
